Gene list: Innate Lymphoid cell - Uterus
Species: Homo sapiens
Database: Enrichr library HuBMAP ASCTplusB augmented 2022
Set type: marker genes of a cell type
Resource: https://hubmapconsortium.github.io/ccf-asct-reporter/

Genes (106):
SBNO2 CHST7 KIT NUDT13 RPL7AP11 LRP1 SEC14L1P1 SLFN11 CCDC152 ADAMTSL1 GS1-124K5.12 TMSB15B CIMIP2C DHRS11 SPINK2 ZNF785 DPY19L2P3 NTRK2 CTDP1 GLUD1P3 CD69 AMPD3 KIR3DX1 AGAP6 TANGO2
STIMATE-MUSTN1 ZNF589 TRIM73 AL354822.1 HLA-DRA SNAI2 PIK3CD PPP1R3C CXCR4 TCIM CACTIN ATP8B4 TIGAR RP11-345P4.6 ADGRF5 ITGA9 AEN MREG CTD-2369P2.10 KATNAL2 RNF216P1 LGI2 NMNAT3 DVL2 COL14A1
FRG1 DNAJA4 SLC22A3 PALM2AKAP2 NBR2 ZNF583 ITK LILRB4 FRRS1L POLR1H FGL2 TTC32 CCT8P1 ZEB1 ACSM2B ZBED8 TTYH2 SDHAF1 SDHAF4 STX1A GOLGA8A RP13-33H18.1 THSD7A C3orf70 RDH13
DUSP8 CACNB1 BCL6B MAD1L1 SDHAP2 SH3BP1 IRF5 CORIN CCL5 JCAD CGNL1 NCKIPSD STEAP3 PPARG CARD10 PLEKHG6 USP44 FAM124A TMEM38A NRP1 AC007326.1 TSHZ2 EPHB3 ZC3H10 GMPR
MATN2 ZNF512 NOXRED1 IL7R AC156455.2 CENATAC
